Organism: Homo sapiens
Source: ChEA3 tissue library, cervix
Content: genes co-expressed with the factor in samples of this tissue

Co-expressed genes (300):
CHMP4A, SPECC1L-ADORA2A, C10orf143, SMIM26, DNAJB13, SASH3, ASRGL1, ADAP2, ADIPOQ, RRN3P2, CWC15, PDXDC2P, MPEG1, TRPV2, SMIM31, RP11-295P9.13, SUGT1, ADH1B, TSGA13, PPP2R2D, SLC16A12, CAPN5, SRP54-AS1, LRRC74BNL, ACYP2,
RHEX, UBE2Q2P1, RP11-108M9.5, NBDY, KCNN3, LASP1NB, TIE1, ANG, LAT, SAA2, CAVIN2, KCNC2, RP1-37E16.12, VN1R34P, OR10G2, RP13-644M16.4, AAMDC, AC007237.2, RP11-89K11.1, GABARAP, RP11-179A10.3, CCM2L, TRBV11-3, IGHGP, RP13-512J5.1,
CAPN3, RNASE4, RP11-74M13.6, BMS1P7, LCE3A, RP11-143N13.4, OR51C1, RP11-132M7.2, RP11-106M3.2, GRM5, VN1R40P, FXYD6, FAM25G, TPTE2P6, RP11-368M16.7, PIK3R6, IRAK3, FAM25A, AKTIP, AC087499.9, RP11-434D12.1, CYP17A1, TFF3, BMS1P3, TRAJ54,
ZFP92, RPL23AP53, RP11-294C11.3, LILRP2, RP11-351O2.2, FMO2, GPAA1P2, OR5AH1P, RP11-497H16.7, BAALC, CR848007.2, AC093642.5, RPS21P4, VENTXP7, CIDEC, RP11-294C11.9, MISFA, RP11-6L6.2, IGKV1-35, DEFA5, SPINK7, AC108938.5, FAM166AP4, AMY1B, MBL1P,
SYNJ2BP-COX16, CTTNBP2NL, CLSTN2, RP11-52B19.10, RP11-505K9.4, GATM, RPS4Y1, RP1-283E3.4, FXYD2, ARSLP1, ZCCHC18, RP11-507K12.1, OR7E140P, AMY1A, RP11-1036E20.7, R3HDM2P1, DNAAF4, RP11-1223D19.1, UBE2L5, RP11-218C23.1, FAM25BP, OR7E101P, TPTE2P5, RP11-241I20.5, SLIT3,
LINC02881, ABCB1, RP11-322N21.2, RP4-809F18.1, IGKJ3, OR4N3P, SEPTIN7P6, RP11-403I13.4, GLYATL1P1, FIGNL2, RP11-301M17.1, LINC02572, CCDC146, AC055876.1, GPAA1P1, CH17-212P11.5, PARP4P3, TRGV3, C7, RP11-266K4.1, SIGLEC17P, PGBD4P3, HCG22, RP11-182J1.14, OR52V1P,
FAM238A, ACSM1, DEFB109D, H3-7, TEX26, RNF186, CTXND1, ADH1A, MYBPC1, NTF3, DPYS, LINC00674, SRD5A2, RP11-58C22.1, GUCY2C, FEZF2, PFN1P10, RP11-369J21.13, GDF7, TPBGL, FOXS1, RP11-294C11.1, GRIFIN, SAA2-SAA4, C3orf85,
NKX6-2, IGKJ2, CRNN, AC131097.4, PRAC2, RSU1P3, PRSS2, H3P4, SYT14P1, CYP4F24P, ELN, OR5BT1P, RP11-166N6.3, TRGV1, RP11-522B15.6, ACSM5P1, FAM3D, RP11-613H2.1, REG3A, CADM3, PNOC, PGAM2, HMGN2P15, CCDC179, RP11-848G14.2,
ANTXRLP1, ZNF727, CTD-2285G11.1, CSPG4P5, RP11-382B18.5, ENPP7P2, IGKJ1, NUS1P2, TSSK1B, CDR1, UGT2A3, TRBV27, MGAM2, BMS1P21, ACSM5, DEFB109A, LDC1P, OR8B10P, RP11-15B24.3, MYCN, DEFB109B, AC096579.13, RP11-65B7.2, RP11-402G3.5, MUC22,
UBE2Q2P11, PRSS51, CEACAM20, FXYD6-FXYD2, DSG1, MS4A15, MRPL42P4, SMIM10L2A, TDH, AC023908.1, RP11-433C9.3, GPR79P, LMOD1, RP11-885B4.2, SLC18A2, ITLN2, ZNF705A, RFLNA, AC016582.2, ADAMTS19, AL365273.1, RAB44, RP11-231C14.6, UBE2Q2P6, PTP4A1P6,
IGSF22, ADH1C, PDE4DIPP4, OR2A1, PPP1R2P2, TMEM191C, AC144568.4, NUP210P3, TPRG1, PKHD1L1, RP11-502M1.1, SIGLEC6, CDX1, ARSL, RP11-119J18.1, OR1R1, ACR, CFAP47, PFN1P4, RTL1, AC171558.1, TRIM26BP, OR14A2, VWFP1, SCGB2A2,
RPS9P1, SHISA6, GOLGA8M, CLDN34, CALML3, RNY4P13, RP11-481L19.3, RP11-74M13.5, AC004381.8, INHCAP, TPTE2, HSFY2, DLGAP2, TRAV8-3, RP11-113C12.4, RP11-236F9.2, TMEM238L, AC130709.1, IGKJ4, IDSP1, KRT1, PFN1P3, CTD-2207L17.1, SAA1, AC005779.2

Transcription factor: MEF2C (myocyte enhancer factor 2C)
